# Pan-B cell, Peripheral blood, Head and neck squamous cell carcinoma

Organism: Homo sapiens
Source: CellMarker 2.0
Tissue: Peripheral blood
Condition: Head and neck squamous cell carcinoma

Marker genes (1):
- CD19 (CD19 molecule): experiment (PMID 35392082)

Papers: Human B Cells Mediate Innate Anti-Cancer Cytotoxicity Through Concurrent Engagement of Multiple TNF Superfamily Ligands. Frontiers in immunology 2022 (PMID 35392082)
